# 19096012-TableS4

Organism: Homo sapiens
Source: Harmonizome dataset GeneSigDB Published Gene Signatures
Set type: PubMedID
Association: gene-PubMedID associations by PubMedID of publication reporting gene signature
Measurement: association by data aggregation

Genes (66):
BEX3, CALD1, CASP5, CD38, CDH11, CFI, CHN1, COL6A3, COPZ2, DCN, DDAH1, EFEMP2, FBLN1, FERMT2, FKBP14, FKBP9P1, G0S2, GIT2, GNG12, GPM6B, HPS5, IGFBP4, INPP5A, ITGAV, ITGB1,
KAZN, LAD1, LGALS8, LILRA3, LIMA1, LMCD1, LXN, MACROH2A2, MCAM, MTUS1, MXRA8, MYO1B, NCK2, NCKAP1, NDN, NET1, PADI2, PAPSS2, PARP6, PDGFRA, PDPN, PLK2, PLS3, PMP22, PON2,
PTGIS, RHOC, SECISBP2, SERPINF1, SLAMF7, SLC37A1, SOX4, SULF1, THY1, TLR8, TMEM47, TNFRSF21, TPD52L1, TPM2, TRIP10, UCHL1

Study: PMID:19096012
Link: http://genesigdb.org/genesigdb/signaturedetail.jsp?signatureId=19096012-TableS4
